TAP1 binding
Macaca mulatta, Gene Ontology annotations

Binding to the TAP1 subunit of TAP (transporter associated with antigen processing) protein.

Identifier: GO:0046978
Parent terms: is a TAP binding
Aspect: molecular function
Evidence codes: IEA electronic annotation

Genes annotated directly (3):
- TAPBP (TAP binding protein): enables, IEA
- MAMU-F (major histocompatibility complex, class I, F): enables, IEA
- MAMU-DOB (major histocompatibility complex, class II, DO beta): enables, IEA
